# positive regulation of the force of heart contraction

Organism: Macaca mulatta
Source: Gene Ontology annotations
Aspect: biological process
Evidence codes: IEA electronic annotation

Any process that increases the force of heart muscle contraction.

Genes annotated directly: involved in, IEA (5):
- MYL2 (myosin light chain 2)
- NOS1 (nitric oxide synthase 1)
- RYR2 (ryanodine receptor 2)
- SLC8A1 (solute carrier family 8 member A1)
- SLC9A1 (solute carrier family 9 member A1)

Identifier: GO:0098735
Parent terms: is a regulation of the force of heart contraction
